Med17 (mediator complex subunit 17)
Mus musculus, RegNetwork

Targets (56):
- Adipoq (adiponectin, C1Q and collagen domain containing)
- Ccnd3 (cyclin D3)
- Cd36 (CD36 molecule)
- Cdk19 (cyclin dependent kinase 19)
- Cdk8 (cyclin dependent kinase 8)
- Cdk9 (cyclin dependent kinase 9)
- Cebpa (CCAAT/enhancer binding protein alpha)
- Cebpb (CCAAT/enhancer binding protein beta)
- Egr2 (early growth response 2)
- Emx2 (empty spiracles homeobox 2)
- Ep300 (E1A binding protein p300)
- Esrrb (estrogen related receptor, beta)
- Fabp4 (fatty acid binding protein 4, adipocyte)
- Hdac3 (histone deacetylase 3)
- Klf4 (Kruppel-like transcription factor 4 (gut))
- Lep (leptin)
- Lpl (lipoprotein lipase)
- Med1 (mediator complex subunit 1)
- Med10 (mediator complex subunit 10)
- Med11 (mediator complex subunit 11)
- Med12 (mediator complex subunit 12)
- Med13 (mediator complex subunit 13)
- Med13l (mediator complex subunit 13-like)
- Med14 (mediator complex subunit 14)
- Med15 (mediator complex subunit 15)
- Med16 (mediator complex subunit 16)
- Med18 (mediator complex subunit 18)
- Med19 (mediator complex subunit 19)
- Med21 (mediator complex subunit 21)
- Med23 (mediator complex subunit 23)
- Med25 (mediator complex subunit 25)
- Med26 (mediator complex subunit 26)
- Med27 (mediator complex subunit 27)
- Med28 (mediator complex subunit 28)
- Med30 (mediator complex subunit 30)
- Med31 (mediator complex subunit 31)
- Med4 (mediator complex subunit 4)
- Med7 (mediator complex subunit 7)
- Ncoa3 (nuclear receptor coactivator 3)
- Ncoa6 (nuclear receptor coactivator 6)
- Pck1 (phosphoenolpyruvate carboxykinase 1, cytosolic)
- Plin1 (perilipin 1)
- Pml (promyelocytic leukemia)
- Pparg (peroxisome proliferator activated receptor gamma)
- Ppargc1a (peroxisome proliferative activated receptor, gamma, coactivator 1 alpha)
- Rnf2 (ring finger protein 2)
- Rxra (retinoid X receptor alpha)
- Smarcd3 (SWI/SNF related BAF chromatin remodeling complex subunit D3)
- Tbl1xr1 (Tbl1x/y related 1)
- Tfcp2l1 (transcription factor CP2-like 1)
- Tgfb1 (transforming growth factor, beta 1)
- Tgs1 (trimethylguanosine synthase 1)
- Thrap3 (thyroid hormone receptor associated protein 3)
- Tnf (tumor necrosis factor)
- Wnt1 (WNT family member 1)
- Wnt10b (WNT family member 10B)
